Set: regulation of establishment of protein localization
Species: Homo sapiens
Database: Harmonizome dataset GO Biological Process Annotations 2025
Description: Any process that modulates the frequency, rate or extent of the directed movement of a protein to a specific location. (Gene Ontology, GO_0070201)
Link: http://amigo.geneontology.org/amigo/term/GO:0070201
Set type: biological process
Association: gene-biological process associations from curated gene annotations
Measurement: association by literature curation

Genes (15):
- CEP120 (centrosomal protein 120)
- CEP135 (centrosomal protein 135)
- CEP290 (centrosomal protein 290)
- CEP295 (centrosomal protein 295)
- CORO2B (coronin 2B)
- CPAP (centrosome assembly and centriole elongation protein)
- CTSD (cathepsin D)
- DNAJA1 (DnaJ heat shock protein family (Hsp40) member A1)
- GAPVD1 (GTPase activating protein and VPS9 domains 1)
- KIAA0586 (KIAA0586)
- OOEP (oocyte expressed protein)
- PTP4A3 (protein tyrosine phosphatase 4A3)
- SCFD1 (sec1 family domain containing 1)
- SPIDR (scaffold protein involved in DNA repair)
- TREM2 (triggering receptor expressed on myeloid cells 2)
